Macrotarsomys bastardi: curated Gene Ontology annotations
Source: UniProt-GOA
Evidence codes: ISS sequence or structural similarity

mitochondrial inner membrane (cellular component, GO:0005743)
- MT-CYB (Cytochrome b): located in, ISS
